Organism: Mus musculus
Source: Mouse Genome Informatics, Mammalian Phenotype annotations of single-gene genotypes

Genes whose perturbation gives this phenotype (3):
- En1 (engrailed 1): En1<tm4(en)Alj>/En1<tm4(en)Alj> PMID:9778510; En1<tm5(en)Alj>/En1<tm5(en)Alj> PMID:9778510; En1<tm3.1(En2)Alj>/En1<tm3.1(En2)Alj> PMID:9778510
- Rgsc990: Rgsc990/Rgsc990<+>
- Trp53 (transformation related protein 53): Trp53<tm1.1Manf>/Trp53<tm1.1Manf> PMID:24013501

Further genes annotated to more specific terms (18):
- Rgsc394
- Rgsc767
- Rgsc398
- Hcfc1 (host cell factor C1)
- Mut1488
- Rgsc713
- Rgsc755
- Rgsc662
- Whto (white toes)
- Rgsc510
- Mut495
- Dock7 (dedicator of cytokinesis 7)
- Fscn1 (fascin actin-bundling protein 1)
- Q (quinky)
- Gena160
- Rgsc1520
- Mut1305
- Rgsc269

Phenotype: abnormal digit pigmentation
anomaly in the coloration of the fingers or toes due to changes in the amount, shape, or distribution of cells producing pigment
Identifier: MP:0000569
Synonyms: altered digit pigmentation
Parent terms: is a abnormal skin pigmentation; is a abnormal digit morphology
Child terms with annotated genes: decreased digit pigmentation (18)
